# TP53 (tumor protein p53) (part 2 of 5)

Organism: Homo sapiens
Source: TFLink, small- and large-scale evidence

Targets, continued:
CST11, CST2, CST3, CST4, CST5, CST6, CST7, CST9, CST9L, CSTA, CSTB, CSTF1, CSTF2, CSTF2T, CSTF3, CSTPP1, CT55, CT62, CT83, CTBP1, CTBP2, CTBS, CTC1, CTCF, CTCFL,
CTDNEP1, CTDP1, CTDSP1, CTDSP2, CTDSPL, CTDSPL2, CTF1, CTH, CTHRC1, CTIF, CTLA4, CTNNA1, CTNNA2, CTNNA3, CTNNAL1, CTNNB1, CTNNBIP1, CTNNBL1, CTNND1, CTNND2, CTNS, CTPS1, CTPS2, CTR9, CTRB1,
CTRB2, CTRC, CTSA, CTSB, CTSC, CTSD, CTSE, CTSF, CTSH, CTSL, CTSO, CTSS, CTSV, CTSZ, CTTN, CTTNBP2, CTTNBP2NL, CTU1, CTU2, CTXN2, CTXN3, CTXND1, CTXND2, CUEDC1, CUEDC2,
CUL1, CUL2, CUL3, CUL4A, CUL4B, CUL5, CUL7, CUL9, CUTA, CUTC, CUX1, CUX2, CWC15, CWC22, CWC25, CWC27, CWF19L1, CWF19L2, CWH43, CX3CL1, CX3CR1, CXADR, CXCL1, CXCL10, CXCL12,
CXCL13, CXCL14, CXCL16, CXCL17, CXCL2, CXCL3, CXCL5, CXCL6, CXCL8, CXCR1, CXCR2, CXCR3, CXCR4, CXCR6, CXorf58, CXXC1, CXXC4, CXXC5, CYB561, CYB561A3, CYB561D1, CYB561D2, CYB5A, CYB5B, CYB5D1,
CYB5D2, CYB5R1, CYB5R2, CYB5R3, CYB5R4, CYB5R5, CYBA, CYBC1, CYBRD1, CYC1, CYCS, CYFIP1, CYFIP2, CYGB, CYLD, CYP11A1, CYP17A1, CYP19A1, CYP1A1, CYP1B1, CYP20A1, CYP24A1, CYP26A1, CYP26B1, CYP27A1,
CYP27B1, CYP27C1, CYP2B6, CYP2C8, CYP2D6, CYP2E1, CYP2J2, CYP2R1, CYP2S1, CYP2U1, CYP2W1, CYP39A1, CYP3A4, CYP3A43, CYP3A5, CYP3A7, CYP46A1, CYP4A11, CYP4B1, CYP4F11, CYP4F12, CYP4F2, CYP4F3, CYP4F8, CYP4V2,
CYP4Z1, CYP51A1, CYP7B1, CYREN, CYRIA, CYRIB, CYS1, CYSLTR2, CYSRT1, CYSTM1, CYTH1, CYTH2, CYTH3, CYTH4, CYTIP, CYTL1, CYYR1, CZIB, D2HGDH, DAAM1, DAAM2, DAB1, DAB2, DAB2IP, DACH1,
DACH2, DACT1, DACT3, DAD1, DAG1, DAGLA, DAGLB, DALRD3, DAND5, DAO, DAP, DAP3, DAPK1, DAPK2, DAPK3, DAPL1, DAPP1, DARS1, DARS2, DAW1, DAXX, DAZAP1, DAZAP2, DBF4, DBF4B,
DBI, DBN1, DBNDD1, DBNDD2, DBNL, DBP, DBR1, DBT, DCAF1, DCAF10, DCAF11, DCAF12, DCAF13, DCAF15, DCAF16, DCAF17, DCAF4, DCAF5, DCAF6, DCAF7, DCAF8, DCAKD, DCANP1, DCBLD1, DCBLD2,
DCC, DCDC2, DCDC2B, DCDC2C, DCHS1, DCHS2, DCK, DCLK1, DCLK2, DCLK3, DCLRE1A, DCLRE1B, DCLRE1C, DCN, DCP1A, DCP1B, DCP2, DCPH1, DCPS, DCST2, DCSTAMP, DCT, DCTD, DCTN1, DCTN2,
DCTN3, DCTN4, DCTN5, DCTN6, DCTPP1, DCUN1D1, DCUN1D2, DCUN1D3, DCUN1D4, DCUN1D5, DCXR, DDA1, DDAH1, DDAH2, DDB1, DDB2, DDC, DDHD1, DDHD2, DDI2, DDIAS, DDIT3, DDIT4, DDIT4L, DDN,
DDOST, DDR1, DDR2, DDRGK1, DDT, DDX1, DDX10, DDX11, DDX17, DDX18, DDX19A, DDX19B, DDX20, DDX21, DDX23, DDX24, DDX25, DDX27, DDX28, DDX31, DDX39A, DDX39B, DDX3X, DDX4, DDX41,
DDX42, DDX46, DDX47, DDX49, DDX5, DDX50, DDX51, DDX52, DDX54, DDX55, DDX56, DDX59, DDX6, DDX60, DDX60L, DEAF1, DECR1, DECR2, DEDD, DEDD2, DEF6, DEF8, DEFA4, DEFA6, DEFB115,
DEFB121, DEFB124, DEFB125, DEFB135, DEGS1, DEGS2, DEK, DELE1, DELEC1, DEMA1, DENND10, DENND11, DENND1A, DENND1B, DENND1C, DENND2A, DENND2B, DENND2C, DENND2D, DENND3, DENND4A, DENND4B, DENND4C, DENND5A, DENND5B,
DENND6A, DENND6B, DENR, DEPDC1, DEPDC1B, DEPDC4, DEPDC5, DEPDC7, DEPP1, DEPTOR, DERA, DERL1, DERL2, DERL3, DERPC, DES, DESI1, DESI2, DET1, DEUP1, DEXI, DFFA, DFFB, DGAT1, DGAT2,
DGCR2, DGCR6L, DGCR8, DGKA, DGKB, DGKD, DGKE, DGKG, DGKH, DGKI, DGKQ, DGKZ, DGLUCY, DGUOK, DHCR24, DHCR7, DHDDS, DHDH, DHFR, DHFR2, DHH, DHODH, DHPS, DHRS1, DHRS11,
DHRS12, DHRS13, DHRS2, DHRS3, DHRS4, DHRS4L2, DHRS7, DHRS7B, DHRS7C, DHRS9, DHRSX, DHTKD1, DHX15, DHX16, DHX29, DHX30, DHX32, DHX33, DHX34, DHX35, DHX36, DHX37, DHX38, DHX40, DHX57,
DHX58, DHX8, DHX9, DIABLO, DIAPH1, DIAPH2, DIAPH3, DICER1, DIDO1, DIMT1, DIO1, DIO2, DIO3, DIP2A, DIP2B, DIP2C, DIPK1A, DIPK1B, DIPK2A, DIRAS2, DIRAS3, DIRC1, DIS3, DIS3L, DIS3L2,
DISC1, DISP1, DISP2, DISP3, DIXDC1, DKC1, DKFZp434P228, DKK1, DKK2, DKK3, DKK4, DKKL1, DLAT, DLC1, DLD, DLEC1, DLEU1, DLEU7, DLG1, DLG2, DLG3, DLG4, DLG5, DLGAP1, DLGAP2,
DLGAP3, DLGAP4, DLGAP5, DLK2, DLL1, DLL3, DLL4, DLST, DLX1, DLX2, DLX3, DLX4, DLX5, DLX6, DMAC1, DMAC2, DMAC2L, DMAP1, DMBT1, DMC1, DMD, DMGDH, DMKN, DMPK, DMRT1,
DMRT2, DMRTA2, DMRTB1, DMTF1, DMTN, DMWD, DMXL1, DMXL2, DNA2, DNAAF1, DNAAF10, DNAAF11, DNAAF19, DNAAF2, DNAAF3, DNAAF4, DNAAF5, DNAAF6, DNAAF8, DNAAF9, DNAH1, DNAH10, DNAH10OS, DNAH11, DNAH12,
DNAH14, DNAH17, DNAH2, DNAH3, DNAH5, DNAH6, DNAH7, DNAH8, DNAH9, DNAI1, DNAI2, DNAI3, DNAI4, DNAI7, DNAJA1, DNAJA2, DNAJA3, DNAJA4, DNAJB1, DNAJB11, DNAJB12, DNAJB13, DNAJB14, DNAJB2, DNAJB4,
DNAJB5, DNAJB6, DNAJB7, DNAJB9, DNAJC1, DNAJC10, DNAJC11, DNAJC12, DNAJC13, DNAJC14, DNAJC16, DNAJC17, DNAJC18, DNAJC19, DNAJC2, DNAJC21, DNAJC22, DNAJC24, DNAJC25, DNAJC25-GNG10, DNAJC27, DNAJC28, DNAJC3, DNAJC30, DNAJC4,
DNAJC5, DNAJC5B, DNAJC5G, DNAJC6, DNAJC7, DNAJC8, DNAJC9, DNAL1, DNAL4, DNALI1, DNASE1, DNASE1L1, DNASE1L2, DNASE1L3, DNASE2, DNASE2B, DND1, DNER, DNHD1, DNLZ, DNM1, DNM1L, DNM2, DNM3, DNMBP,
DNMT1, DNMT3A, DNMT3B, DNPEP, DNPH1, DNTT, DNTTIP1, DNTTIP2, DOC2A, DOC2B, DOCK1, DOCK10, DOCK11, DOCK2, DOCK3, DOCK4, DOCK5, DOCK6, DOCK7, DOCK8, DOCK9, DOHH, DOK1, DOK2, DOK3,
DOK4, DOK5, DOK6, DOK7, DOLK, DOLPP1, DONSON, DOP1A, DOP1B, DORIP1, DOT1L, DPAGT1, DPCD, DPEP1, DPEP2, DPF1, DPF2, DPF3, DPH1, DPH2, DPH3, DPH5, DPH6, DPH7, DPM1,
DPM2, DPM3, DPP3, DPP4, DPP6, DPP7, DPP8, DPP9, DPPA2, DPPA4, DPY19L1, DPY19L3, DPY19L4, DPY30, DPYD, DPYS, DPYSL2, DPYSL3, DPYSL4, DPYSL5, DQX1, DR1, DRAM1, DRAM2, DRAP1,
DRAXIN, DRC1, DRC10, DRC11, DRC11L, DRC12, DRC2, DRC3, DRC4, DRC5, DRC7, DRC8, DRC9, DRD1, DRD2, DRD3, DRD5, DRG1, DRG2, DRGX, DROSHA, DRP2, DSC1, DSC2, DSC3,
DSCAML1, DSCC1, DSCR8, DSE, DSG1, DSG2, DSG3, DSN1, DSP, DSPP, DST, DSTN, DSTYK, DTD1, DTD2, DTHD1, DTL, DTNA, DTNB, DTNBP1, DTWD1, DTWD2, DTX1, DTX2, DTX3,
DTX3L, DTX4, DTYMK, DUOX1, DUOX2, DUOXA2, DUS1L, DUS2, DUS3L, DUS4L, DUSP1, DUSP10, DUSP11, DUSP12, DUSP13B, DUSP14, DUSP15, DUSP16, DUSP18, DUSP19, DUSP2, DUSP22, DUSP23, DUSP26, DUSP28,
DUSP3, DUSP4, DUSP5, DUSP6, DUSP7, DUSP8, DUSP9, DUT, DVL1, DVL2, DVL3, DXO, DYDC1, DYM, DYNC1H1, DYNC1I1, DYNC1I2, DYNC1LI1, DYNC1LI2, DYNC2H1, DYNC2I1, DYNC2I2, DYNC2LI1, DYNLL1, DYNLRB1,
DYNLRB2, DYNLT1, DYNLT2, DYNLT2B, DYNLT3, DYNLT4, DYNLT5, DYRK1A, DYRK1B, DYRK2, DYRK3, DYRK4, DYSF, DZANK1, DZIP1, DZIP1L, DZIP3, E2F1, E2F2, E2F3, E2F4, E2F5, E2F6, E2F7, E2F8,
E4F1, EAF1, EAF2, EAPP, EARS2, EBAG9, EBF1, EBF3, EBF4, EBI3, EBNA1BP2, EBP, EBPL, ECD, ECE1, ECE2, ECEL1, ECH1, ECHDC1, ECHDC2, ECHS1, ECI1, ECI2, ECM1, ECM2,
ECPAS, ECRG4, ECSIT, ECT2, ECT2L, EDA, EDA2R, EDAR, EDARADD, EDC3, EDC4, EDDM13, EDDM3A, EDEM1, EDEM2, EDEM3, EDF1, EDIL3, EDN1, EDN2, EDN3, EDNRA, EDNRB, EDRF1, EEA1,
EED, EEF1A1, EEF1A2, EEF1AKMT1, EEF1AKMT2, EEF1AKMT3, EEF1AKMT4, EEF1AKMT4-ECE2, EEF1B2, EEF1D, EEF1E1, EEF1E1-BLOC1S5, EEF1G, EEF2, EEF2K, EEF2KMT, EEFSEC, EEIG1, EEIG2, EEPD1, EFCAB10, EFCAB11, EFCAB12, EFCAB13, EFCAB14,
EFCAB3, EFCAB5, EFCAB6, EFCAB7, EFCC1, EFEMP1, EFEMP2, EFHB, EFHC1, EFHD1, EFHD2, EFL1, EFNA1, EFNA2, EFNA3, EFNA4, EFNA5, EFNB1, EFNB2, EFNB3, EFR3A, EFR3B, EFS, EFTUD2, EGF,
EGFL8, EGFLAM, EGFR, EGLN1, EGLN2, EGLN3, EGR1, EGR2, EGR3, EGR4, EHBP1, EHBP1L1, EHD1, EHD2, EHD3, EHD4, EHF, EHHADH, EHMT1, EHMT2, EI24, EID1, EID2, EID2B, EIF1,
EIF1AD, EIF1AX, EIF1AY, EIF1B, EIF2A, EIF2AK1, EIF2AK2, EIF2AK3, EIF2AK4, EIF2B1, EIF2B2, EIF2B3, EIF2B4, EIF2B5, EIF2D, EIF2S1, EIF2S2, EIF2S3, EIF2S3B, EIF3A, EIF3B, EIF3D, EIF3E, EIF3F, EIF3G,
EIF3H, EIF3I, EIF3J, EIF3K, EIF3L, EIF3M, EIF4A1, EIF4A2, EIF4A3, EIF4B, EIF4E, EIF4E1B, EIF4E2, EIF4E3, EIF4EBP1, EIF4EBP2, EIF4EBP3, EIF4ENIF1, EIF4G1, EIF4G2, EIF4G3, EIF4H, EIF5, EIF5A, EIF5A2,
EIF5B, EIF6, EIPR1, ELAC1, ELAC2, ELANE, ELAPOR1, ELAPOR2, ELAVL1, ELAVL2, ELAVL3, ELAVL4, ELF1, ELF2, ELF3, ELF4, ELFN2, ELK1, ELK3, ELK4, ELL, ELL2, ELL3, ELMO1, ELMO2,
ELMO3, ELMOD1, ELMOD2, ELMOD3, ELN, ELOA, ELOA2, ELOA3DP, ELOB, ELOC, ELOF1, ELOVL1, ELOVL2, ELOVL3, ELOVL4, ELOVL5, ELOVL6, ELOVL7, ELP1, ELP2, ELP3, ELP4, ELP5, ELP6, ELSPBP1,
EMB, EMC1, EMC10, EMC2, EMC3, EMC4, EMC6, EMC7, EMC8, EMC9, EMCN, EMD, EME1, EME2, EMG1, EMID1, EMILIN1, EMILIN2, EMILIN3, EML1, EML2, EML3, EML4, EML5, EML6,
EMP1, EMP2, EMP3, EMSY, EMX1, EMX2, EN1, EN2, ENAH, ENAM, ENC1, ENDOD1, ENDOG, ENDOU, ENDOV, ENGASE, ENHO, ENKD1, ENKUR, ENO1, ENO2, ENO3, ENO4, ENOPH1, ENOSF1,
ENOX1, ENOX2, ENPEP, ENPP1, ENPP2, ENPP3, ENPP4, ENPP5, ENPP6, ENSA, ENTPD1, ENTPD2, ENTPD3, ENTPD4, ENTPD5, ENTPD6, ENTPD7, ENTPD8, ENTR1, ENTREP1, ENTREP2, ENTREP3, ENY2, EOGT, EOLA1,
EOLA2, EOMES, EP300, EP400, EP400P1, EPAS1, EPB41, EPB41L1, EPB41L2, EPB41L3, EPB41L4A, EPB41L4B, EPB41L5, EPB42, EPC1, EPC2, EPCAM, EPDR1, EPG5, EPHA1, EPHA10, EPHA2, EPHA3, EPHA4, EPHA5,
EPHA6, EPHA7, EPHB1, EPHB2, EPHB3, EPHB4, EPHB6, EPHX1, EPHX2, EPHX3, EPHX4, EPM2A, EPM2AIP1, EPN1, EPN2, EPN3, EPO, EPOP, EPOR, EPPIN, EPPK1, EPRS1, EPS15, EPS15L1, EPS8,
EPS8L1, EPS8L2, EPS8L3, EPSTI1, EPX, EPYC, ERAL1, ERAP1, ERAP2, ERBB2, ERBB3, ERBB4, ERBIN, ERC1, ERC2, ERCC1, ERCC2, ERCC3, ERCC4, ERCC5, ERCC6, ERCC6L, ERCC6L2, ERCC8, EREG,
ERF, ERFE, ERFL, ERG, ERG28, ERGIC1, ERGIC2, ERGIC3, ERH, ERI1, ERI2, ERI3, ERICH1, ERICH2, ERICH3, ERICH5, ERICH6, ERICH6B, ERLEC1, ERLIN1, ERLIN2, ERLN, ERMAP, ERMARD, ERMN,
ERMP1, ERN1, ERN2, ERO1A, ERO1B, ERP27, ERP29, ERP44, ERRFI1, ERV3-1, ERVFRD-1, ERVK3-1, ERVMER34-1, ESAM, ESCO1, ESCO2, ESD, ESF1, ESM1, ESPL1, ESPN, ESPNL, ESR1, ESR2, ESRP1,
ESRP2, ESRRA, ESRRB, ESRRG, ESS2, ESYT1, ESYT2, ESYT3, ETAA1, ETF1, ETFA, ETFB, ETFBKMT, ETFDH, ETFRF1, ETHE1, ETNK1, ETNK2, ETNPPL, ETS1, ETS2, ETV1, ETV2, ETV3, ETV3L,
ETV4, ETV5, ETV6, ETV7, EVA1A, EVA1B, EVA1C, EVC, EVI2A, EVI2B, EVI5, EVI5L, EVL, EVPL, EVPLL, EVX1, EWSR1, EXD1, EXD2, EXD3, EXO1, EXO5, EXOC1, EXOC1L, EXOC2,
EXOC3, EXOC3L1, EXOC3L2, EXOC3L4, EXOC4, EXOC5, EXOC6, EXOC6B, EXOC7, EXOC8, EXOG, EXOSC1, EXOSC10, EXOSC2, EXOSC3, EXOSC4, EXOSC5, EXOSC6, EXOSC7, EXOSC8, EXOSC9, EXPH5, EXT1, EXT2, EXTL1,
EXTL2, EXTL3, EYA1, EYA2, EYA3, EYA4, EYS, EZH1, EZH2, EZR, F10, F11, F11R, F12, F13A1, F2, F2R, F2RL1, F2RL2, F2RL3, F3, F5, F7, F8, F8A1,
FA2H, FAABTP, FAAH, FAAH2, FAAP100, FAAP20, FAAP24, FABP1, FABP3, FABP4, FABP5, FABP6, FABP7, FADD, FADS1, FADS2, FADS3, FAF1, FAF2, FAH, FAHD1, FAHD2A, FAHD2B, FAIM, FAIM2,
FAM107A, FAM107B, FAM110A, FAM110B, FAM110C, FAM111A, FAM111B, FAM114A1, FAM114A2, FAM117A, FAM117B, FAM120A, FAM120A2P, FAM120AOS, FAM120B, FAM120C, FAM124A, FAM131A, FAM131B, FAM131C, FAM133B, FAM135A, FAM135B, FAM13A, FAM13B,
FAM13C, FAM149A, FAM149B1, FAM151B, FAM153B, FAM156A, FAM161A, FAM161B, FAM162A, FAM162B, FAM163A, FAM163B, FAM167A, FAM167B, FAM168A, FAM168B, FAM169A, FAM169BP, FAM170B, FAM171A1, FAM171A2, FAM171B, FAM174A, FAM174B, FAM174C,
FAM177A1, FAM177B, FAM178B, FAM181B, FAM182B, FAM184A, FAM184B, FAM185A, FAM186A, FAM186B, FAM187A, FAM193A, FAM193B, FAM199X, FAM204A, FAM20A, FAM20B, FAM20C, FAM216A, FAM217B, FAM218A, FAM219A, FAM219B, FAM220A, FAM221A,
FAM221B, FAM222A, FAM222B, FAM227A, FAM227B, FAM228B, FAM229A, FAM229B, FAM234A, FAM234B, FAM237A, FAM240C, FAM241A, FAM241B, FAM24A, FAM24B, FAM32A, FAM3A, FAM3C, FAM3D, FAM43A, FAM43B, FAM47A, FAM47C, FAM47E,
FAM50A, FAM50B, FAM53A, FAM53B, FAM53C, FAM76A, FAM76B, FAM78A, FAM78B, FAM81A, FAM81B, FAM86B1, FAM86B2, FAM86C1P, FAM89A, FAM89B, FAM8A1, FAM91A1, FAM9C, FAN1, FANCA, FANCB, FANCC, FANCD2, FANCE,
FANCG, FANCI, FANCL, FANCM, FANK1, FAP, FAR1, FAR2, FARP1, FARP2, FARS2, FARSA, FARSB, FAS, FASLG, FASN, FASTK, FASTKD1, FASTKD2, FASTKD3, FASTKD4, FASTKD5, FAT1, FAT3, FAT4,
FAU, FAXC, FAXDC2, FBF1, FBH1, FBL, FBLIM1, FBLL1, FBLN1, FBLN2, FBLN5, FBLN7, FBN1, FBN2, FBN3, FBP1, FBP2, FBRS, FBRSL1, FBXL12, FBXL13, FBXL14, FBXL15, FBXL16, FBXL17,
FBXL18, FBXL19, FBXL2, FBXL20, FBXL22, FBXL3, FBXL4, FBXL5, FBXL6, FBXL7, FBXL8, FBXL9P, FBXO10, FBXO11, FBXO15, FBXO16, FBXO17, FBXO2, FBXO21, FBXO22, FBXO24, FBXO25, FBXO27, FBXO28, FBXO3,
FBXO30, FBXO31, FBXO32, FBXO33, FBXO34, FBXO36, FBXO38, FBXO39, FBXO4, FBXO41, FBXO42, FBXO43, FBXO44, FBXO45, FBXO46, FBXO47, FBXO48, FBXO5, FBXO6, FBXO7, FBXO8, FBXO9, FBXW11, FBXW12, FBXW2,
FBXW4, FBXW5, FBXW7, FBXW8, FBXW9, FCAMR, FCAR, FCER1A, FCER1G, FCER2, FCF1, FCGR2A, FCGR3A, FCGRT, FCHO1, FCHO2, FCHSD1, FCHSD2, FCMR, FCRL1, FCRL3, FCRL6, FCRLA, FCRLB, FCSK,
FDFT1, FDPS, FDX1, FDX2, FDXACB1, FDXR, FECH, FEM1A, FEM1B, FEM1C, FEN1, FER, FER1L5, FER1L6, FERD3L, FERMT1, FERMT2, FERMT3, FERRY3, FES, FETUB, FEV, FEZ1, FEZ2, FEZF1,
FFAR2, FFAR3, FFAR4, FGD2, FGD3, FGD4, FGD5, FGD6, FGF1, FGF11, FGF12, FGF13, FGF14, FGF18, FGF2, FGF20, FGF21, FGF22, FGF23, FGF3, FGF5, FGF6, FGF7, FGF8, FGF9,
FGFBP2, FGFBP3, FGFR1, FGFR1OP2, FGFR2, FGFR3, FGFR4, FGFRL1, FGG, FGGY, FGL1, FGR, FH, FHAD1, FHDC1, FHIP1A, FHIP1B, FHIP2A, FHIP2B, FHIT, FHL1, FHL2, FHL3, FHOD1, FHOD3,
FIBCD1, FIBP, FICD, FIG4, FIGN, FIGNL1, FIGNL2, FILIP1, FILIP1L, FIMP1, FIP1L1, FIRRM, FIS1, FITM2, FIZ1, FJX1, FKBP10, FKBP11, FKBP14, FKBP15, FKBP1A, FKBP1B, FKBP1C, FKBP2, FKBP3,
FKBP4, FKBP5, FKBP6, FKBP7, FKBP8, FKBP9, FKBPL, FKRP, FKSG49, FKSG54, FKSG59, FKSG62, FKSG63, FKTN, FLAD1, FLCN, FLG, FLI1, FLII, FLNA, FLNB, FLNC, FLOT1, FLOT2, FLRT1,
FLRT2, FLRT3, FLT1, FLT3, FLT3LG, FLT4, FLVCR1, FLVCR2, FLYWCH1, FLYWCH2, FMC1, FMN1, FMN2, FMNL1, FMNL2, FMNL3, FMO1, FMO3, FMO4, FMO5, FMOD, FMR1, FN1, FN3K, FN3KRP,
FNBP1, FNBP1L, FNBP4, FNDC1, FNDC11, FNDC3A, FNDC3B, FNDC4, FNDC5, FNDC7, FNDC8, FNIP1, FNIP2, FNTA, FNTB, FOCAD, FOLR1, FOLR3, FOS, FOSB, FOSL1, FOSL2, FOXA1, FOXA2, FOXA3,
FOXB1, FOXC1, FOXC2, FOXD1, FOXD2, FOXD3, FOXF1, FOXG1, FOXH1, FOXI1, FOXI2, FOXI3, FOXJ1, FOXJ2, FOXJ3, FOXK1, FOXK2, FOXL1, FOXL2, FOXL2NB, FOXM1, FOXN1, FOXN2, FOXN3, FOXO1,
FOXO3, FOXO4, FOXO6, FOXP1, FOXP2, FOXP3, FOXP4, FOXQ1, FOXRED1, FOXRED2, FOXS1, FPGS, FPGT, FPR1, FPR2, FRA10AC1, FRAS1, FRAT1, FRAT2, FREM1, FREM2, FREY1, FRG1, FRK, FRMD1,
FRMD3, FRMD4A, FRMD4B, FRMD5, FRMD6, FRMD7, FRMD8, FRMPD2, FRMPD4, FRRS1, FRS2, FRS3, FRY, FRYL, FRZB, FSAF1, FSCB, FSCN1, FSCN2, FSCN3, FSD1, FSD1L, FSD2, FSHB, FSIP1,
FSIP2, FST, FSTL1, FSTL3, FSTL4, FSTL5, FTCD, FTCDNL1, FTH1, FTL, FTO, FTSJ1, FTSJ3, FUBP1, FUBP3, FUCA1, FUCA2, FUNDC1, FUNDC2, FUOM, FURIN, FUS, FUT1, FUT2, FUT3,
FUT4, FUT5, FUT6, FUT8, FUT9, FUZ, FXN, FXR1, FXR2, FXYD2, FXYD3, FXYD4, FXYD5, FXYD6, FYB1, FYB2, FYCO1, FYN, FYRD1, FYTTD1, FZD1, FZD10, FZD2, FZD3, FZD4,
FZD5, FZD6, FZD7, FZD8, FZD9, FZR1, G0S2, G2E3, G3BP1, G3BP2, G6PC1, G6PC3, G6PD, GAA, GAB1, GAB2, GAB3, GAB4, GABARAP, GABARAPL1, GABARAPL2, GABBR1, GABBR2, GABPA, GABPB1,
GABPB2, GABRA1, GABRA2, GABRA3, GABRA5, GABRA6, GABRB1, GABRB2, GABRB3, GABRE, GABRG1, GABRG3, GABRP, GAD1, GAD2, GADD45A, GADD45B, GADD45G, GADD45GIP1, GADL1, GAFA3, GAK, GAL, GAL3ST1, GAL3ST2,
GAL3ST3, GAL3ST4, GALC, GALE, GALK1, GALK2, GALM, GALNS, GALNT1, GALNT10, GALNT11, GALNT12, GALNT13, GALNT14, GALNT15, GALNT16, GALNT17, GALNT18, GALNT2, GALNT3, GALNT4, GALNT5, GALNT6, GALNT7, GALNT8,
GALNT9, GALNTL5, GALNTL6, GALR2, GALR3, GALT, GAMT, GAN, GANAB, GANC, GAP43, GAPDH, GAPDHS, GAPT, GAPVD1, GAR1, GAREM1, GAREM2, GARIN1B, GARIN2, GARIN3, GARIN5A, GARNL3, GARRE1, GARS1,
GART, GAS1, GAS2, GAS2L1, GAS2L3, GAS6, GAS7, GASK1A, GASK1B, GATA2, GATA3, GATA4, GATA6, GATAD1, GATAD2A, GATAD2B, GATB, GATC, GATD1, GATD3B, GATM, GBA1, GBA2, GBE1, GBF1,
GBGT1, GBP1, GBP2, GBP3, GBP4, GBP5, GBX1, GBX2, GC, GCA, GCAT, GCC1, GCC2, GCDH, GCFC2, GCG, GCGR, GCH1, GCHFR, GCK, GCKR, GCLC, GCLM, GCN1, GCNT1,
GCNT2, GCNT3, GCNT7, GCSAM, GCSH, GDA, GDAP1, GDAP1L1, GDAP2, GDE1, GDF1, GDF11, GDF15, GDF5, GDF5-AS1, GDF7, GDF9, GDI1, GDI2, GDNF, GDPD1, GDPD2, GDPD3, GDPD4, GDPD5,
GDPGP1, GEM, GEMIN2, GEMIN4, GEMIN5, GEMIN6, GEMIN7, GEMIN8, GEN1, GET1, GET3, GET4, GFAP, GFER, GFI1, GFI1B, GFM1, GFM2, GFOD1, GFOD2, GFPT1, GFPT2, GFRA1, GFRA2, GFUS,
GFY, GGA1, GGA2, GGA3, GGACT, GGCT, GGCX, GGH, GGN, GGNBP2, GGPS1, GGT1, GGT5, GGT6, GGT7, GH1, GH2, GHDC, GHITM, GHR, GHRHR, GHRL, GHSR, GID4, GID8,
GIGYF1, GIGYF2, GIMAP5, GIMAP6, GIN1, GINM1, GINS1, GINS2, GINS3, GINS4, GIP, GIPC1, GIPC2, GIPR, GIT1, GIT2, GJA1, GJA3, GJB1, GJB2, GJB3, GJB4, GJB6, GJC1, GJC2,
GJC3, GJD2, GJD3, GK, GK5, GKAP1, GLA, GLB1, GLB1L, GLB1L2, GLB1L3, GLCCI1, GLCE, GLDC, GLDN, GLE1, GLG1, GLI1, GLI2, GLI3, GLI4, GLIPR1, GLIPR1L1, GLIPR1L2, GLIPR2,
GLIS1, GLIS2, GLIS3, GLMN, GLMP, GLO1, GLOD4, GLOD5, GLP1R, GLP2R, GLRA1, GLRA3, GLRB, GLRX, GLRX2, GLRX3, GLRX5, GLS, GLS2, GLT8D1, GLT8D2, GLTP, GLUD1, GLUL, GLYATL2,
GLYCTK, GLYR1, GM2A, GMCL1, GMDS, GMEB1, GMEB2, GMFB, GMFG, GMIP, GML, GMNC, GMNN, GMPPA, GMPPB, GMPR, GMPR2, GMPS, GNA11, GNA12, GNA13, GNA14, GNA15, GNAI1, GNAI2,
GNAI3, GNAL, GNAO1, GNAQ, GNAS, GNAT1, GNAT2, GNAZ, GNB1, GNB1L, GNB2, GNB3, GNB4, GNB5, GNE, GNG10, GNG11, GNG12, GNG13, GNG2, GNG3, GNG4, GNG5, GNG7, GNGT1,
GNGT2, GNL1, GNL2, GNL3, GNL3L, GNLY, GNMT, GNPAT, GNPDA1, GNPDA2, GNPNAT1, GNPTAB, GNPTG, GNS, GOLGA1, GOLGA2, GOLGA3, GOLGA4, GOLGA5, GOLGA6A, GOLGA6L2, GOLGA7, GOLGA7B, GOLGA8A, GOLGA8B,
GOLGA8H, GOLGA8M, GOLGB1, GOLIM4, GOLM1, GOLM2, GOLPH3, GOLPH3L, GOLT1A, GOLT1B, GON4L, GON7, GOPC, GORAB, GORASP1, GORASP2, GOSR1, GOSR2, GOT1, GOT1L1, GOT2, GP1BB, GP2, GP5, GPAA1,
GPALPP1, GPAM, GPANK1, GPAT3, GPAT4, GPATCH1, GPATCH11, GPATCH2, GPATCH2L, GPATCH3, GPATCH4, GPATCH8, GPBAR1, GPBP1, GPBP1L1, GPC1, GPC2, GPC3, GPC4, GPC5, GPC6, GPCPD1, GPD1, GPD1L, GPD2,
GPER1, GPHA2, GPHB5, GPHN, GPHRA, GPHRB, GPI, GPIHBP1, GPKOW, GPLD1, GPM6A, GPM6B, GPN1, GPN2, GPN3, GPNMB, GPR101, GPR107, GPR108, GPR132, GPR135, GPR137, GPR137B, GPR137C, GPR141,
GPR142, GPR143, GPR146, GPR148, GPR149, GPR150, GPR152, GPR155, GPR156, GPR157, GPR158, GPR15LG, GPR160, GPR161, GPR162, GPR17, GPR171, GPR173, GPR176, GPR180, GPR183, GPR19, GPR20, GPR21, GPR22,
GPR26, GPR3, GPR32, GPR35, GPR37, GPR37L1, GPR39, GPR4, GPR45, GPR52, GPR55, GPR6, GPR63, GPR68, GPR75, GPR78, GPR83, GPR85, GPR87, GPRASP2, GPRASP3, GPRC5A, GPRC5B, GPRC5C, GPRC5D,
GPRIN1, GPRIN2, GPRIN3, GPS1, GPS2, GPSM1, GPSM2, GPSM3, GPT, GPT2, GPX1, GPX2, GPX3, GPX4, GPX5, GPX7, GPX8, GRAMD1A, GRAMD1B, GRAMD1C, GRAMD2A, GRAMD2B, GRAMD4, GRAP2, GRB10,
GRB14, GRB2, GRB7, GREB1, GREB1L, GRHL2, GRHL3, GRHPR, GRIA1, GRIA2, GRIA4, GRID1, GRID2, GRIFIN, GRIK2, GRIK3, GRIK4, GRIK5, GRIN1, GRIN2A, GRIN2B, GRIN2C, GRIN2D, GRIN3B, GRINA,
GRIP1, GRIP2, GRIPAP1, GRK2, GRK3, GRK4, GRK5, GRK6, GRK7, GRM1, GRM2, GRM3, GRM4, GRM8, GRN, GRPEL1, GRPEL2, GRPR, GRSF1, GRWD1, GSAP, GSDMA, GSDMB, GSDMC, GSDMD,
GSDME, GSE1, GSG1L, GSK3A, GSK3B, GSKIP, GSN, GSPT1, GSPT2, GSR, GSS, GSTA3, GSTA4, GSTA5, GSTCD, GSTK1, GSTM1, GSTM2, GSTM3, GSTM4, GSTO1, GSTO2, GSTP1, GSTZ1, GSX1,
GSX2, GTF2A1, GTF2A2, GTF2B, GTF2E1, GTF2E2, GTF2F1, GTF2F2, GTF2H1, GTF2H2C, GTF2H3, GTF2H4, GTF2H5, GTF2I, GTF2IRD1, GTF2IRD2B, GTF3A, GTF3C1, GTF3C2, GTF3C3, GTF3C4, GTF3C5, GTF3C6, GTPBP1, GTPBP10,
GTPBP2, GTPBP3, GTPBP4, GTPBP6, GTPBP8, GTSE1, GTSF1, GUCA2A, GUCD1, GUCY1A2, GUCY1B1, GUCY2C, GUCY2D, GUCY2F, GUF1, GUK1, GULP1, GUSB, GVQW3, GXYLT1, GXYLT2, GYG1, GYPC, GYS1, GZF1,
GZMA, GZMB, GZMK, GZMM, H1-0, H1-1, H1-10, H1-2, H1-3, H1-4, H1-5, H2AC1, H2AC11, H2AC12, H2AC14, H2AC18, H2AC20, H2AC21, H2AC25, H2AC4, H2AC6, H2AC7, H2AJ, H2AX, H2AZ1,
H2AZ2, H2BC1, H2BC11, H2BC12, H2BC13, H2BC14, H2BC15, H2BC17, H2BC18, H2BC21, H2BC26, H2BC3, H2BC4, H2BC5, H2BC9, H3-3A, H3-5, H3C1, H3C15, H4C1, H6PD, HAAO, HABP2, HABP4, HACD1,
HACD2, HACD3, HACD4, HACE1, HACL1, HACL2, HADH, HADHA, HADHB, HAGH, HAGHL, HAL, HAMP, HAND1, HAND2, HAO1, HAO2, HAP1, HAPLN1, HAPLN2, HAPLN3, HAPSTR1, HARBI1, HARS1, HARS2,
HAS2, HAS3, HASPIN, HAT1, HAUS1, HAUS2, HAUS3, HAUS4, HAUS5, HAUS6, HAUS7, HAUS8, HAVCR1, HAVCR2, HAX1, HBA1, HBB, HBE1, HBEGF, HBG2, HBP1, HBQ1, HBS1L, HCAR1, HCAR2,
HCAR3, HCCS, HCFC1, HCFC1R1, HCFC2, HCK, HCLS1, HCN1, HCN3, HCRTR1, HCRTR2, HCST, HDAC1, HDAC10, HDAC11, HDAC2, HDAC3, HDAC4, HDAC5, HDAC6, HDAC7, HDAC8, HDAC9, HDC, HDDC2,
HDDC3, HDGF, HDGFL1, HDGFL2, HDGFL3, HDHD2, HDHD3, HDHD5, HDIP1, HDLBP, HEATR1, HEATR3, HEATR4, HEATR5A, HEATR5B, HEATR6, HEBP1, HEBP2, HECA, HECTD1, HECTD2, HECTD3, HECTD4, HECW1, HECW2,
HEG1, HELB, HELLS, HELQ, HELT, HELZ, HELZ2, HEMGN, HEMK1, HEMK2, HENMT1, HEPACAM2, HEPHL1, HERC1, HERC3, HERC4, HERC5, HERC6, HERPUD1, HERPUD2, HES1, HES2, HES4, HES5, HES6,
HES7, HESX1, HEXA, HEXB, HEXD, HEXIM1, HEXIM2, HEY1, HEY2, HEYL, HFE, HFM1, HGD, HGF, HGFAC, HGH1, HGS, HGSNAT, HHAT, HHATL, HHEX, HHIPL2, HIBADH, HIBCH, HIC1,
HIC2, HID1, HIF1A, HIF1AN, HIF3A, HIGD1A, HIGD2A, HIGD2B, HIKESHI, HILPDA, HINFP, HINT1, HINT2, HINT3, HIP1, HIP1R, HIPK1, HIPK2, HIPK3, HIRA, HIRIP3, HIVEP1, HIVEP2, HIVEP3, HJURP,
HJV, HK1, HK2, HKDC1, HLA-A, HLA-B, HLA-C, HLA-DMA, HLA-DMB, HLA-DOA, HLA-DPB1, HLA-DQA1, HLA-F, HLA-G, HLCS, HLF, HLTF, HLX, HM13, HMBOX1, HMBS, HMCES, HMCN1, HMCN2, HMG20A,
HMG20B, HMGA1, HMGA2, HMGB1, HMGB2, HMGB3, HMGB4, HMGCL, HMGCLL1, HMGCR, HMGCS1, HMGCS2, HMGN1, HMGN2, HMGN3, HMGN4, HMGN5, HMGXB3, HMGXB4, HMMR, HMOX1, HMOX2, HMSD, HMX2, HMX3,
HNF1A, HNF4A, HNF4G, HNMT, HNRNPA0, HNRNPA1, HNRNPA1L3, HNRNPA2B1, HNRNPA3, HNRNPAB, HNRNPC, HNRNPD, HNRNPDL, HNRNPF, HNRNPH1, HNRNPH2, HNRNPH3, HNRNPK, HNRNPL, HNRNPLL, HNRNPM, HNRNPR, HNRNPU, HNRNPUL1, HNRNPUL2,
HNRNPUL2-BSCL2, HOGA1, HOMER1, HOMER2, HOMER3, HOMEZ, HOOK1, HOOK2, HOOK3, HOPX, HORMAD2, HOXA1, HOXA10, HOXA11, HOXA13, HOXA3, HOXA4, HOXA5, HOXA6, HOXA7, HOXA9, HOXB1, HOXB13, HOXB2, HOXB3,
HOXB4, HOXB5, HOXB6, HOXB7, HOXB8, HOXB9, HOXC10, HOXC11, HOXC12, HOXC13, HOXC4, HOXC5, HOXC6, HOXC8, HOXC9, HOXD1, HOXD10, HOXD11, HOXD12, HOXD3, HOXD8, HOXD9, HP1BP3, HPCA, HPCAL1,
HPCAL4, HPD, HPDL, HPF1, HPGD, HPN, HPS1, HPS3, HPS4, HPS5, HPS6, HPSE, HPSE2, HPX, HR, HRAS, HRCT1, HRH1, HRH2, HRH3, HRK, HROB, HS1BP3, HS2ST1, HS3ST1,
HS3ST2, HS3ST3A1, HS3ST3B1, HS3ST4, HS3ST5, HS6ST1, HS6ST2, HS6ST3, HSBP1, HSBP1L1, HSCB, HSD11B1L, HSD11B2, HSD17B1, HSD17B10, HSD17B11, HSD17B12, HSD17B14, HSD17B2, HSD17B3, HSD17B4, HSD17B6, HSD17B7, HSD17B8, HSD3B1,
HSD3B2, HSD3B7, HSDL1, HSDL2, HSF1, HSF2, HSF2BP, HSF4, HSF5, HSH2D, HSP90AA1, HSP90AB1, HSP90B1, HSPA12A, HSPA12B, HSPA13, HSPA14, HSPA1A, HSPA1B, HSPA1L, HSPA2, HSPA4, HSPA4L, HSPA5, HSPA6,
HSPA8, HSPA9, HSPB1, HSPB2, HSPB2-C11orf52, HSPB3, HSPB6, HSPB7, HSPB8, HSPB9, HSPBAP1, HSPBP1, HSPD1, HSPE1, HSPE1-MOB4, HSPG2, HSPH1, HTATIP2, HTATSF1, HTD2, HTR1A, HTR1D, HTR1E, HTR2A, HTR3A,
HTR3B, HTR3D, HTR3E, HTR5A, HTR6, HTR7, HTRA1, HTRA2, HTT, HUNK, HUS1, HUWE1, HVCN1, HYAL1, HYAL2, HYAL3, HYCC1, HYCC2, HYDIN, HYI, HYKK, HYLS1, HYOU1, HYPK, IAH1,
IARS1, IARS2, IBA57, IBSP, IBTK, ICA1, ICA1L, ICAM1, ICAM2, ICAM3, ICAM4, ICAM5, ICE1, ICE2, ICMT, ICOS, ID1, ID2, ID3, ID4, IDE, IDH1, IDH2, IDH3A, IDH3B,
IDH3G, IDI1, IDNK, IDO1, IDO2, IDS, IDUA, IER2, IER3, IER3IP1, IER5, IER5L, IFFO1, IFFO2, IFI16, IFI27, IFI27L1, IFI27L2, IFI30, IFI35, IFI44, IFI44L, IFI6, IFIH1, IFIT1,
IFIT2, IFIT3, IFIT5, IFITM1, IFITM10, IFITM2, IFITM3, IFITM5, IFNA1, IFNA14, IFNA2, IFNA21, IFNAR1, IFNAR2, IFNG, IFNGR1, IFNGR2, IFNL4, IFNLR1, IFRD1, IFRD2, IFT122, IFT140, IFT172, IFT20,
IFT22, IFT25, IFT27, IFT38, IFT43, IFT46, IFT52, IFT54, IFT56, IFT57, IFT70A, IFT70B, IFT74, IFT80, IFT81, IFT88, IFTAP, IGBP1, IGDCC3, IGDCC4, IGF1, IGF1R, IGF2, IGF2BP1, IGF2BP2,
IGF2BP3, IGF2R, IGFBP1, IGFBP2, IGFBP3, IGFBP4, IGFBP5, IGFBP6, IGFBP7, IGFBPL1, IGFL1, IGFL2, IGFL3, IGFL4, IGFLR1, IGFN1, IGHA1, IGHA2, IGHD3-10, IGHD3-9, IGHG1, IGHMBP2, IGHV1-24, IGHV1-3, IGHV1-45,
IGHV1OR21-1, IGHV3-49, IGHV3-66, IGHV3-73, IGHV3OR15-7, IGHV4-34, IGHV6-1, IGIP, IGKC, IGKV1-12, IGKV1-6, IGKV1D-42, IGKV1D-43, IGKV1OR2-108, IGKV2D-40, IGKV6D-41, IGLC7, IGLJ5, IGLJ6, IGLV1-47, IGLV1-51, IGLV11-55, IGLV2-23, IGLV2-33, IGLV3-1,
IGLV3-10, IGLV3-12, IGLV3-19, IGLV3-21, IGLV3-32, IGLV4-60, IGLV4-69, IGLV6-57, IGLV9-49, IGSF1, IGSF10, IGSF11, IGSF21, IGSF22, IGSF23, IGSF3, IGSF6, IGSF8, IGSF9, IGSF9B, IHO1, IK, IKBIP, IKBKB, IKBKE,
IKBKG, IKZF1, IKZF2, IKZF3, IKZF4, IKZF5, IL10, IL10RA, IL10RB, IL11, IL11RA, IL12A, IL12B, IL12RB1, IL12RB2, IL13, IL13RA1, IL13RA2, IL15, IL15RA, IL16, IL17B, IL17C, IL17D, IL17F,
IL17RA, IL17RB, IL17RC, IL17RD, IL17RE, IL17REL, IL18, IL18BP, IL18R1, IL18RAP, IL19, IL1A, IL1B, IL1R1, IL1R2, IL1RAP, IL1RAPL2, IL1RN, IL2, IL20, IL20RA, IL20RB, IL21, IL21R, IL22RA1,
IL22RA2, IL23A, IL23R, IL24, IL27, IL27RA, IL2RA, IL2RB, IL2RG, IL3, IL31RA, IL32, IL33, IL34, IL36G, IL36R, IL36RN, IL38, IL3RA, IL4, IL40, IL4I1, IL4R, IL5, IL5RA,
IL6, IL6R, IL6ST, IL7, IL7R, IL9R, ILDR1, ILDR2, ILF2, ILF3, ILK, ILKAP, ILRUN, IMMP1L, IMMP2L, IMMT, IMP3, IMP4, IMPA1, IMPA2, IMPACT, IMPDH1, IMPDH2, IMPG1, INA,
INAFM1, INAFM2, INAVA, INCA1, INCENP, INF2, ING1, ING2, ING3, ING4, ING5, INHA, INHBA, INHBB, INHBC, INHBE, INIP, INKA1, INKA2, INMT, INMT-MINDY4, INO80, INO80B, INO80B-WBP1, INO80C,
INO80D, INO80E, INPP1, INPP4A, INPP4B, INPP5A, INPP5B, INPP5D, INPP5E, INPP5F, INPP5J, INPP5K, INPPL1, INS, INS-IGF2, INSC, INSIG1, INSIG2, INSL4, INSL6, INSM2, INSR, INSRR, INSYN2A, INSYN2B,
INTS1, INTS10, INTS11, INTS12, INTS13, INTS14, INTS15, INTS2, INTS3, INTS4, INTS5, INTS6, INTS6L, INTS7, INTS8, INTS9, INTU, INVS, IP6K1, IP6K2, IP6K3, IPCEF1, IPMK, IPO11, IPO13,
IPO4, IPO5, IPO7, IPO8, IPO9, IPPK, IQANK1, IQCB1, IQCC, IQCE, IQCF6, IQCH, IQCJ, IQCJ-SCHIP1, IQCK, IQCM, IQCN, IQGAP1, IQGAP2, IQGAP3, IQSEC1, IQSEC2, IQSEC3, IQUB, IRAG1
